# Alcohol dehydrogenases (nad-dependent) (ADHNAD)

Organism: Drosophila melanogaster
Source: FlyBase gene groups

L-iditol 2-dehydrogenases (I2DH) (2):
- Sodh1 (Sorbitol dehydrogenase 1)
- Sodh2 (Sorbitol dehydrogenase 2)

Unclassified alcohol dehydrogenases (nad-dependent) (ADH) (6):
- Adh (Alcohol dehydrogenase)
- CG18814 (uncharacterized protein)
- CG4842 (uncharacterized protein)
- Fbp2 (Fat body protein 2)
- Fdh (Formaldehyde dehydrogenase)
- T3dh (Type III alcohol dehydrogenase)

All-trans-retinol dehydrogenases (nad-dependent) (RDH) (3):
CG15629 CG9265 Pdh

Identifier: FBgg0001993
Parent terms: subgroup of Ch-oh oxidoreductases, nad or nadp as acceptor (OXRNAD)
Child terms with annotated genes: L-iditol 2-dehydrogenases (I2DH) (2); Unclassified alcohol dehydrogenases (nad-dependent) (ADH) (6); All-trans-retinol dehydrogenases (nad-dependent) (RDH) (3)
